# branchiostegal ray 1

Organism: Danio rerio
Source: Alliance of Genome Resources curated wild-type expression
Aspect: zebrafish anatomy

Branchiostegal ray that is the most anterior ray which ossifies last (5.5 mm NL).

Genes expressed here (2):
- dlx2a (distal-less homeobox 2a): (Larval:Days 14-20, RNA in situ) PMID:16534783
- dlx3b (distal-less homeobox 3b): (Larval:Days 14-20, RNA in situ) PMID:16534783; (Larval:Days 7-13, RNA in situ) PMID:16534783

Identifier: ZFA:0001279
Synonyms: branchiostegal rays 1
Parent terms: is a branchiostegal ray
